Set: Spinal Cord Injury(Mus musculus)
Species: Mus musculus (genes given as human orthologs)
Database: Harmonizome dataset WikiPathways Pathways 2014
Link: http://www.wikipathways.org/instance/WP2432_r79927
Set type: pathway

Genes (96):
RHOA TNFSF13 IL4 MYC TGFB1 RTN4R NOX4 ROCK2 CCR2 MMP9 SOX9 COL2A1 GADD45A BDNF SLIT1 MAPK1 RGMA MBP SLIT2 LILRB3 IL6 RTN4 NOS2 NCAN OMG
MMP12 E2F1 EFNB2 LTB CCND1 CASP3 CDK1 TNFSF13B FCGR2B COL4A1 MAPK3 GAP43 BTG2 PRKCA ZFP36 NR4A1 TLR4 VCAN PTPRA PLA2G6 RHOC CHST11 EPHA4 PDYN NOS1
ARG1 CDK2 IL1B SLIT3 CSPG4 PLA2G5 IL1A KLK8 IL2 CDK4 IFNG PTPRZ1 NGFR PPP3CA SEMA6A GJA1 RHOB XYLT1 CD47 LTB4R CCNG1 GDNF SELP IL1R1 FKBP1A
FOS MAG CXCL2 PLXNA2 ANXA1 CCL13 ICAM1 CXCL10 TACR1 RB1 AQP4 GRIN1 TNF E2F5 NTN1 VIM BCAN CXCL3 GFAP EGR1 TP53
